Organism: Caenorhabditis elegans
Source: Alliance of Genome Resources disease annotations
Evidence codes: IEA electronic annotation

Associated genes (1):
- C06C3.3 (Doublecortin domain-containing protein): implicated via orthology, IEA based on DCDC2 (Hsa)

Disease: nephronophthisis 19
A nephronophthisis that has material basis in homozygous or compound heterozygous mutation in the DCDC2 gene on chromosome 6p22.
Identifier: DOID:0111126
Synonyms: NPHP19
Parent terms: is a nephronophthisis
